# mesoderm pelvic fin bud

Organism: Danio rerio
Source: ZFIN single-gene phenotypes, by affected structure or process
Aspect: zebrafish anatomy

Mesoderm part of pelvic fin bud.

Genes whose perturbation gives this phenotype (1):
- tbx4 (T-box transcription factor 4): (present) tbx4<mq6/mq6> ZDB-PUB-110316-23

Identifier: ZFA:0001386
Synonyms: mesoderm pelvic fin buds
Parent terms: is a mesoderm; part of pelvic fin bud
